alsterpaullone
Homo sapiens, DSigDB

Evidence: kinase inhibitor profiling, Roche panel

Targets (2):
- CDK5 (cyclin dependent kinase 5): Ki 12.5893 nM
- CDK9 (cyclin dependent kinase 9): Ki 12.5893 nM
